# SIL1

Organism: Homo sapiens
Source: Harmonizome dataset Pathway Commons Protein-Protein Interactions
Set type: interacting protein
Association: protein-protein associations from low-throughput or high-throughput protein-protein interaction data
Measurement: association by data aggregation

SIL1 nucleotide exchange factor. This gene encodes a resident endoplasmic reticulum (ER), N-linked glycoprotein with an N-terminal ER targeting sequence, 2 putative N-glycosylation sites, and a C-terminal ER retention signal. This protein functions as a nucleotide exchange factor for another unfolded protein response protein. Mutations in this gene have been associated with Marinesco-Sjogren syndrome. Alternate transcriptional splice variants have been characterized. [provided by RefSeq, Jul 2008] (NCBI Entrez Gene Database, 64374)

Genes (6):
CCND3, FBXO6, HSPA5, NRF1, SMAD9, UBC

Link: http://www.ncbi.nlm.nih.gov/gene/64374
